putative
Homo sapiens, Harmonizome dataset GeneRIF Biological Term Annotations

Set type: biological term
Association: gene-biological term associations from literature-supported statements describing functions of genes
Measurement: association by literature curation

Genes (876):
A2M, AADAC, ABCA1, ABCA3, ABCA5, ABCB1, ABCC2, ABCC4, ABCD4, ABCE1, ABCG1, ABCG2, ABTB1, ACBD3, ACE2, ACKR5, ACO2, ACSF3, ACTA2, ACVR1, ADAM10, ADAM18, ADAM28, ADAMTS5, ADAR,
ADD1, ADGRL4, ADIPOQ, ADIPOR1, ADORA1, ADORA2A, ADPRH, AGO1, AGO2, AHI1, AHRR, AJAP1, AKAP4, AKR1B1, AKR1D1, AKT1, ALDH1A1, ALK, ALMS1, ALOX15, ALOX5, AMFR, ANGPT2, ANKRD28, ANO1,
ANXA1, ANXA2, AP3B2, APBB1, APIP, APOA1, APOE, APOL1, APP, AQP1, AR, ARHGEF7, ARID3A, ARRB1, ASCL1, ASCL2, ASS1, ATAD3B, ATF6, ATG13, ATM, ATP1A2, ATP2B4, ATP7A, ATR,
ATXN8OS, AVP, B4GALNT2, BACE1, BAG3, BCKDHA, BCKDHB, BCL2, BCL2L1, BCL2L11, BDKRB1, BDKRB2, BDNF, BEST1, BIN1, BIRC5, BLOC1S1, BMP1, BMP4, BOC, BOLL, BRCA1, BRCA2, BRCATA, BRF1,
BRMS1, BTG2, BUB1B, CADM1, CALCRL, CARTPT, CASP1, CAT, CBFA2T3, CBX3, CCL20, CCL5, CCND3, CCR5, CD1D, CD209, CD24, CD28, CD300LF, CD36, CD44, CD47, CD48, CD81, CD83,
CD93, CDA, CDH1, CDH4, CDK6, CDKN1B, CEACAM3, CEACAM6, CELF1, CERK, CETP, CFH, CFTR, CGB1, CGB2, CHD7, CHD8, CHEK2, CHGA, CHKA, CHL1, CIAO2A, CIAPIN1, CKAP4, CLASP1,
CLCN5, CLCN7, CLDN2, CLDN7, CLIC1, CLN6, CLN9, CLOCK, CLPX, CLU, CNGA3, CNKSR1, COL18A1, COL1A1, COL1A2, COL3A1, COL4A1, COMMD1, COMT, COPS2, CORO2A, CREG1, CREG2, CRYAA, CRYAB,
CT47A11, CTNNA3, CTNNB1, CTNS, CUBN, CUL1, CUL3, CX3CL1, CXCL10, CXCL12, CXCL13, CXCL8, CXCR4, CXorf66, CYB5R3, CYBB, CYP17A1, CYP1A1, CYP1B1, CYP21A2, CYP2C19, CYP2C8, CYP2D6, CYP3A4, DAAM1,
DAB2, DAB2IP, DBT, DCC, DDIT3, DDX17, DEUP1, DHX32, DICER1, DIO3, DIRAS3, DISC1, DKK1, DLG3, DLG4, DLX5, DLX6, DMBT1, DMP1, DNMT3B, DPH3, DPP4, DPPA4, DPYSL3, DRD1,
DST, DYNC1I1, DYNLT2, E2F1, EBAG9, EBF3, EDA2R, EDN1, EDN2, EEF1A2, EEF2, EGFR, EIF2AK2, EIF3K, ELAC2, ELN, ELOA, EMD, ENPP7, ENTPD3, EP300, EPCAM, EPHX1, EPHX2, EPS8,
ERBB3, ERP29, ESR1, ETS2, EWSR1, EXOC2, EYA4, EZH2, F8, FAAH, FABP7, FAM20A, FAM20C, FAM3A, FANCC, FANCI, FAP, FAS, FCGR2A, FCGR3A, FGF1, FGF18, FGF23, FGF4, FGFRL1,
FHIT, FKBP4, FKRP, FLG, FLNC, FMO3, FN1, FOLH1, FOXE1, FOXP3, FPR1, FPR2, FRMD3, FRMD6, FSHR, FTCD, FTMT, FTO, FURIN, G0S2, GABRA1, GABRG2, GADD45B, GALNT1, GATA2,
GH1, GHR, GHRL, GJB2, GJB6, GLI1, GLI2, GLP1R, GLRA1, GMFG, GMNN, GNB3, GNRH1, GNRH2, GP1BB, GP2, GP9, GPR174, GPRC5A, GRHL3, GRM3, GRM7, GRN, GSDMB, GSK3B,
GSTM1, GSTP1, GSTT1, GYPA, HAX1, HBA2, HCFC1, HCN2, HFM1, HGF, HIF1A, HLA-A, HLA-B, HLA-C, HLA-DQB1, HLA-DRB1, HLA-G, HMGB1, HMGCR, HNRNPK, HOPX, HP, HRH3, HSDL1, HSF1,
HSP90AA1, HSPA4, HSPA9, HSPB1, HTR2B, HTR2C, HTRA1, IAPP, ICOS, ID4, IDE, IDO1, IFIH1, IFNG, IFNGR1, IFT20, IFT57, IGF1, IGF1R, IGF2R, IGFBP3, IGFBP5, IGFBP7, IGFBPL1, IKZF1,
IL10, IL16, IL17A, IL1A, IL1B, IL1RN, IL2, IL23A, IL23R, IL4R, IL5, IL6, IL6R, INSL4, IQCB1, IQGAP2, IRF4, ITCH, ITGA2, ITGA3, ITGA4, ITGA6, ITGB1, ITGB3, ITGB4,
KARS1, KAT2A, KBTBD13, KCNH1, KCNH2, KCNJ3, KCNQ1, KDELR1, KHDRBS3, KIF6, KIF7, KIFC1, KIR2DL4, KIR3DS1, KISS1, KIT, KLF4, KLF6, KLK14, KLK6, KLK7, KMT2C, KPNA1, L2HGDH, LAMA5,
LAMC2, LANCL1, LGR5, LHX6, LIG3, LIMA1, LIN28B, LIPE, LIPT1, LOXL2, LRP2, LRP5, LRRC3B, LRRFIP1, LRRK2, LRRTM1, LRRTM3, LTF, LZTS1, MACC1, MAL, MALT1, MAOA, MAP2K7, MAP4K4,
MAPK1, MAPK14, MAPK8, MAPT, MARCKSP1, MAZ, MCIDAS, MDGA1, MDGA2, MDM2, MECP2, MED14, MEF2C, MEFV, MERTK, MEST, MET, MFSD2A, MICA, MIR105-1, MIR105-2, MIR10A, MIR129-1, MIR137, MIR142,
MIR145, MIR146A, MIR181A1, MIR193B, MIR205, MIR21, MIR221, MIR222, MIR223, MIR30C2, MIR34A, MIR367, MIR490, MIR519C, MIR571, MIR652, MLH1, MMP1, MMP19, MMP26, MMP7, MMP9, MPDU1, MSH2, MSLN,
MSMB, MT1F, MT2A, MTHFR, MTRNR2L1, MTRNR2L10, MTRNR2L2, MTRNR2L3, MTRNR2L4, MTRNR2L5, MTRNR2L6, MTRNR2L7, MTRNR2L8, MTRNR2L9, MUC1, MUC5B, MUTYH, MXI1, MYC, MYEOV, MYH11, MYH9, MYL12B, MYO7A, MYOD1,
NAA10, NAT1, NCR2, NECTIN3, NEDD4L, NES, NET1, NEWENTRY, NFATC1, NFKB1, NHERF1, NKX2-1, NME4, NNAT, NOD2, NOP53, NOS3, NOTCH1, NPC1, NPM3, NPPA, NPS, NPSR1, NPY, NQO1,
NR1H2, NR1H3, NR3C1, NR4A2, NR5A1, NRF1, NRG1, NSD1, NSD2, NTN1, NTRK1, NUCKS1, NUCLEOLIN, NUP62, OPTN, ORMDL3, P2RX7, P2RY12, PADI2, PARK7, PAX1, PAX4, PAX9, PAXIP1, PCDH11X,
PCDH11Y, PCDH12, PCNX2, PCSK9, PDCD1, PDLIM2, PDX1, PFDN6, PHACTR3, PHLDA1, PHOSPHO1, PHOSPHO2, PI4KA, PIF1, PIK3CA, PINK1, PINX1, PKHD1, PKLR, PKN1, PLA2G2A, PLA2G6, PLAUR, PLCH2, PLEKHM1,
PLEKHO1, PLIN2, PLIN3, PLK1, PLOD1, POMC, PON3, POR, PORCN, POU5F1, POU5F1B, PPFIA1, PPM1D, PPP1CA, PRDM2, PRDX3, PREPL, PRICKLE1, PRKCE, PRKDC, PRKN, PRLHR, PRMT6, PROCR, PROM1,
PROX1, PTBP1, PTBP2, PTEN, PTGDS, PTGS1, PTGS2, PTH1R, PTPN11, PTPN6, PVALB, PXT1, QKI, RAB13, RAB14, RAB18, RAG1, RAP1GAP, RARG, RASSF1, RASSF5, RB1, RBBP7, RBL2, RBM5,
RDH12, REG1A, REN, REST, RET, RFLNA, RFPL4A, RGS2, RHBG, RHCG, RICTOR, RIGI, RINT1, RIPK1, RNASEL, RNF212, RNLS, ROCK1, RPE65, RPS19BP1, RPS3, RPS6KA2, RPS6KA6, RS1, RSAD2,
RSF1, RUNX1, RXFP1, RYR2, RYR3, S100A11, S100A2, S100A7, S100A9, S100B, SAA1, SAG, SALL2, SCARB2, SCLY, SCN1A, SCNN1G, SEL1L, SEMA3B, SERPINA1, SERPINA6, SERPINB5, SERPINE1, SERPINF1, SH3BP5,
SHH, SHPRH, SIAH1, SIK1, SIRT1, SIRT6, SIVA1, SIX3, SKIL, SLC10A2, SLC12A5, SLC16A2, SLC16A7, SLC19A1, SLC1A1, SLC1A2, SLC28A3, SLC29A1, SLC2A1, SLC2A10, SLC2A3, SLC31A1, SLC38A3, SLC46A1, SLC4A4,
SLC4A7, SLC5A6, SLC5A8, SLC6A12, SLC6A20, SLC6A4, SLC7A7, SLC9A1, SMAD2, SMAD3, SMAD4, SMG6, SNAI2, SNCA, SNRPN, SOCS1, SOD1, SOD2, SOX2, SOX4, SOX9, SP1, SPACA4, SPARC, SPATA12,
SPI1, SPINK5, SPINT2, SPN, SPP1, SPRY1, SPTB, SRC, SRF, SRGAP3, SSRP1, ST14, STAT3, STK11, STK3, STK4, SUMO1, SYNJ2BP, SYNM, SYT10, SYT5, TAF15, TAF1B, TAF4, TAF4B,
TAL1, TALDO1P1, TBC1D1, TBC1D22A, TBC1D22B, TBK1, TBX22, TCF4, TDO2, TDP1, TEAD4, TERC, TERT, TFAP2C, TFF1, TFF2, TFPI2, TGFB1, TGM1, TGM2, THBS1, THY1, TICAM2, TIMP2, TLR2,
TLR4, TLR5, TLR9, TLX2, TMEM102, TMEM9B, TMPRSS4, TNC, TNF, TNFRSF10A, TNFRSF10B, TNFRSF13C, TNFSF10, TNFSF4, TNP2, TOP2A, TP53, TP73, TPT1, TRAF6, TRAPPC2, TRB, TREM1, TREX1, TRIM22,
TRIM32, TRIOBP, TRPC3, TRPM1, TRPM8, TRPV1, TRPV4, TSPAN7, TTC19, TUSC1, TUSC3, TWIST1, TXNDC12, TXNIP, TXNL1, TYROBP, UBE2I, UCHL1, UCP2, UGDH, ULK1, UNC13D, UNC5D, USB1, UTS2,
VAMP8, VDR, VEZT, VPS4B, VPS53, WAPL, WDR36, WNT3A, WNT5A, XIAP, XPC, XPO1, XRCC1, YBX1, YLPM1, YRDC, YWHAQ, YY1, ZDHHC2, ZEB2, ZFP36, ZFP57, ZG16B, ZIC1, ZNF384,
ZPBP2
